InterPro Predicted Protein Domain Annotations
Organism: Homo sapiens
Source: Harmonizome
Protein domains predicted for gene products based on sequence similarity to known domain signatures

Fumarylacetoacetase, C-terminal: FAH, FAHD1, FAHD2A, FAHD2B
AP endonuclease 1, binding site: APEX1, APEX2
Type II toxin-antitoxin system, antitoxin Phd/YefM: PDCL3
Transcription factor Jun: JUN, JUNB, JUND
Coenzyme A transferase family I: OXCT1, OXCT2
RNA recognition motif domain, eukaryote: PUF60, RBM17, U2AF1L4
Leucyl-tRNA synthetase, class Ia, archaeal/eukaryotic cytosolic: LARS1
Caffeine-induced death protein 2: MIX23
Kell blood group glycoprotein: KEL
Interleukin-4: IL4
Voltage-dependent calcium channel, gamma-6 subunit: CACNG6
Membrane-associated, eicosanoid/glutathione metabolism (MAPEG) protein: ALOX5AP, LTC4S, MGST1, MGST2, MGST3, PTGES
Aminoacyl-tRNA synthetase, class Ic: WARS1, WARS2, YARS1, YARS2
Peptidase M24A, methionine aminopeptidase, subfamily 2, binding site: METAP2, PA2G4
Glutamate receptor-interacting protein 1: GRIP1
Actin filament-associated protein 1-like 1: AFAP1L1
43kDa postsynaptic, conserved site: RAPSN
Serine/threonine-protein kinase MRCK alpha: CDC42BPA
Snf2 ATP coupling domain: SMARCA2, SMARCA4
Intermediate filament head, DNA-binding domain: DES, INA, NEFL, NEFM, PRPH, VIM
Platelet-derived growth factor D: PDGFD
Nmi/IFP 35 domain, N-terminal: IFI35, NMI
Potassium channel, calcium-activated, BK, alpha subunit: KCNMA1, KCNT1, KCNT2, KCNU1
Holliday junction recognition protein, HJURP: HJURP
Copper homeostasis protein CutC: CUTC
von Ebner's gland protein/ Bos/Can allergen: LCN1, OBP2A, OBP2B
Peroxisomal membrane protein 11C, metazoa: PEX11G
Ribosomal protein S10, conserved site: RPS20
Tumour necrosis factor receptor 7: CD27
Phosphatidylinositol N-acetylglucosaminyltransferase, GPI19/PIG-P subunit: PIGP
